autosomal dominant intellectual developmental disorder 56
Xenopus laevis, Alliance of Genome Resources disease annotations

An autosomal dominant intellectual developmental disorder that is characterized by global developmental delay, intellectual disability and in most cases hypotonia, delayed walking, poor fine motor skills, and poor or absent speech that has material basis in heterozygous mutation in the CLTC gene on chromosome 17q23.

Identifier: DOID:0080226
Synonyms: autosomal dominant mental retardation 56; CLTC-RELATED CONDITION; INTELLECTUAL DISABILITY, AUTOSOMAL DOMINANT 56; MRD56
Parent terms: is a autosomal dominant intellectual developmental disorder
Evidence codes: IEA electronic annotation

Associated genes (2):
- cltc.S (clathrin, heavy chain (Hc) S homeolog): implicated via orthology, IEA based on CLTC (Hsa)
- cltc.L (clathrin, heavy chain (Hc) L homeolog): implicated via orthology, IEA based on CLTC (Hsa)
